heart valve cell
Danio rerio, ZFIN single-gene phenotypes, by affected structure or process

Cell that is part of the heart valve.

Identifier: ZFA:0009402
Parent terms: is a anatomical entity; is a cell; part of heart valve
Child terms with annotated genes: heart valve interstitial cell (1); heart valve endothelial cell (2)
Aspect: zebrafish anatomy

Genes whose perturbation gives this phenotype (1):
- gnptab (N-acetylglucosamine-1-phosphate transferase subunits alpha and beta): (mislocalised) f1Tg/f1Tg + MO2-gnptab ZDB-PUB-201020-13; (mislocalised) gnptab<ga2/ga2> ZDB-PUB-201020-13; (mislocalised) f1Tg/f1Tg + MO1-gnptab ZDB-PUB-201020-13

Further genes annotated to more specific terms (2):
- nfatc1 (nuclear factor of activated T cells 1)
- ctsk (cathepsin K)
